# regulation of mRNA stability (GO:0043488)

Organism: Caenorhabditis elegans
Source: WormEnrichr library GO Biological Process AutoRIF Predicted zscore
Set type: genes predicted for the term from their co-expression with genes already linked to it

Genes (200):
alg-2, ama-1, ani-1, apc-17, apr-1, arid-1, athp-1, attf-3, B0511.12, baz-2, bltp-2, brf-1, C50B6.3, C50F2.2, cam-1, capg-1, cbp-1, ccr-4, cdc-25.2, cdh-4, ced-3, ced-4, chd-3, chd-7, cip-2A,
citk-1, citk-2, cmtr-1, cnk-1, cnt-2, coh-1, crb-1, crml-1, csk-1, cyk-4, daf-1, dcap-2, depd-5, dip-2, dock-11, dpy-21, dpy-28, efn-4, egl-27, emb-5, ergo-1, F12F6.1, F41H10.3, F46H5.4, F56C9.10,
fzr-1, gei-4, gei-6, gex-2, gex-3, gld-4, gls-1, gon-4, grld-1, gsox-1, hcp-1, hcp-6, hda-1, him-1, hmp-1, hmp-2, hrpr-1, hrpu-1, hsr-9, icp-1, ifet-1, ing-3, isw-1, jmjd-2, K10C3.4,
kin-4, lag-1, lat-1, let-418, let-526, let-711, let-765, let-92, lex-1, lin-13, lin-36, mab-20, maco-1, mask-1, math-33, mbk-2, mcd-1, mcm-2, mcm-7, meg-2, mel-11, mep-1, mes-4, mig-38, mrck-1,
mtm-3, mys-2, nhl-2, noca-1, nos-3, npp-10, npp-14, npp-3, npp-7, npp-8, panl-3, par-3, pbrm-1, phf-10, picc-1, pig-1, pis-1, plk-1, plx-1, pole-1, ppm-1.D, pqe-1, pqn-15, pqn-20, pqn-41,
pqn-59, pqn-65, pqn-87, prp-8, rbm-26, rbr-2, rga-4, rgr-1, rha-1, rif-1.1, rig-4, rsa-2, sam-10, sas-1, sax-3, sax-7, scc-2, scc-3, set-16, sftb-1, sin-3, smc-3, smc-4, smk-1, snrp-200,
sop-3, spat-3, spr-5, spt-5, src-1, srgp-1, ssl-1, sumv-1, sup-17, sup-26, sur-2, swsn-1, swsn-4, swsn-7, szy-20, T09B4.5, taf-6.2, tag-266, tam-1, ten-1, tim-1, tlk-1, tmem-131, tol-1, top-2,
trcs-2, tres-1, trpp-9, trr-1, tsct-2, ubr-5, ulp-2, unc-34, unc-40, unc-71, unc-84, vab-1, W04A8.6, wnk-1, wve-1, xpo-1, Y48G1C.8, Y50D7A.8, Y77E11A.7, Y79H2A.3, zen-4, zfp-1, ZK524.4, ZK688.5, zyg-9
